lymphoblasts
Homo sapiens, Harmonizome dataset GeneRIF Biological Term Annotations

Set type: biological term
Association: gene-biological term associations from literature-supported statements describing functions of genes
Measurement: association by literature curation

Genes (48):
PTMA, ARID5B, EGR1, EIF2AK2, TNF, ABCG2, DLX5, BIK, CDK6, SELE, CTNND1, SIAE, CTSD, CAMK2N2, TP73, SOAT1, CD81, STAT1, SELL, HMGB1, CASP8AP2, VWF, CD9, NPM1, IL6,
CDKN1A, PRPF31, EIF2S1, NRG1, BCL2, ATM, GNAS, ERG, FUT7, ABL1, SCGB1D4, ABCB1, CLIC5, MAOA, VDR, NOTCH1, DNMT3B, GRN, UROS, TNFRSF8, COQ8B, B2M, F8
